Organism: Mus musculus
Source: Alliance of Genome Resources curated wild-type expression
Aspect: anatomical structure

Genes expressed here (588):
- 1810055G02Rik: (TS23, RNA in situ) PMID:21267068
- 4930555G01Rik: (TS23, RNA in situ) PMID:21267068
- 5031439G07Rik: (TS23, RNA in situ) PMID:21267068
- Aacs: (TS23, RNA in situ) PMID:21267068
- Abat: (TS23, RNA in situ) PMID:21267068
- Abca3: (TS23, RNA in situ) PMID:21267068
- Abcg4: (TS23, RNA in situ) PMID:21267068
- Abr: (TS23, RNA in situ) PMID:21267068
- Abtb1: (TS23, RNA in situ) PMID:21267068
- Acaca: (TS23, RNA in situ) PMID:21267068
- Acat2: (TS23, RNA in situ) PMID:21267068
- Acat3: (TS23, RNA in situ) PMID:21267068
- Ache: (TS23, RNA in situ) PMID:21267068
- Acly (ATP citrate lyase): (TS23, RNA in situ) PMID:21267068
- Acot7: (TS23, RNA in situ) PMID:21267068
- Acsl4: (TS23, RNA in situ) PMID:21267068
- Acsl5: (TS23, RNA in situ) PMID:21267068
- Acss2: (TS23, RNA in situ) PMID:21267068
- Actl6b (actin-like 6B): (TS23, RNA in situ) PMID:21267068
- Actr1a: (TS23, RNA in situ) PMID:21267068
- Acvr2b: (TS23, RNA in situ) PMID:21267068
- Adcyap1r1: (TS23, RNA in situ) PMID:21267068
- Adgrg1: (TS23, RNA in situ) PMID:21267068
- Agap1: (TS23, RNA in situ) PMID:21267068
- Agk (acylglycerol kinase): (TS23, RNA in situ) PMID:21267068
- Agpat5 (1-acylglycerol-3-phosphate O-acyltransferase 5): (TS23, RNA in situ) PMID:21267068
- Ahi1: (TS23, RNA in situ) PMID:21267068
- Akap6: (TS23, RNA in situ) PMID:21267068
- Akirin1: (TS23, RNA in situ) PMID:21267068
- Akt1: (TS24, RNA in situ) PMID:9620559
- Akt2: (TS24, RNA in situ) PMID:9620559
- Akt3 (Akt serine/threonine kinase 3): (TS23, RNA in situ) PMID:21267068
- Aktip: (TS23, RNA in situ) PMID:21267068
- Aldoart2: (TS23, RNA in situ) PMID:21267068
- Alkbh8: (TS23, RNA in situ) PMID:21267068
- Amer2: (TS23, RNA in situ) PMID:21267068
- Ampd3: (TS23, RNA in situ) PMID:21267068
- Ankrd6: (TS23, RNA in situ) PMID:21267068
- Ap3m2: (TS23, RNA in situ) PMID:21267068
- Apbb1: (TS23, RNA in situ) PMID:21267068
- Apc: (TS23, RNA in situ) PMID:21267068
- Apc2: (TS23, RNA in situ) PMID:21267068
- Apex1: (TS23, RNA in situ) PMID:21267068
- Aplp1: (TS23, RNA in situ) PMID:21267068
- Arhgef28: (TS23, RNA in situ) PMID:21267068
- Arl11: (TS23, RNA in situ) PMID:21267068
- Arl8a: (TS23, RNA in situ) PMID:21267068
- Artn (artemin): (TS20, RNA in situ) PMID:10482239
- Arxes1: (TS23, RNA in situ) PMID:21267068
- Atcay: (TS23, RNA in situ) PMID:21267068
- Atl2: (TS23, RNA in situ) PMID:21267068
- Atp1a2 (ATPase, Na+/K+ transporting, alpha 2 polypeptide): (TS23, RNA in situ) PMID:21267068
- Atp6v0b: (TS23, RNA in situ) PMID:21267068
- Atp6v0c: (TS23, RNA in situ) PMID:21267068
- Atp6v0e2 (ATPase, H+ transporting, lysosomal V0 subunit E2): (TS23, RNA in situ) PMID:21267068
- Atp6v1b2: (TS23, RNA in situ) PMID:21267068
- Atp8a1: (TS23, RNA in situ) PMID:21267068
- Atp8a2: (TS23, RNA in situ) PMID:21267068
- Bbs9: (TS23, RNA in situ) PMID:21267068
- BC061237 (cDNA sequence BC061237): (TS23, RNA in situ) PMID:21267068
- Bcas2: (TS23, RNA in situ) PMID:21267068
- Bdh1: (TS23, RNA in situ) PMID:21267068
- Bex1: (TS23, RNA in situ) PMID:21267068
- Bex2: (TS23, RNA in situ) PMID:21267068
- Bicd1: (TS23, RNA in situ) PMID:21267068
- Bmerb1: (TS23, RNA in situ) PMID:21267068
- Bmp3 (bone morphogenetic protein 3): (TS23, RNA in situ) PMID:21267068
- Bmpr1b: (TS20, RNA in situ) PMID:7750489
- Btbd3: (TS23, RNA in situ) PMID:21267068
- Cacnb3: (TS23, RNA in situ) PMID:21267068
- Cacng4: (TS23, RNA in situ) PMID:21267068
- Cacng5: (TS23, RNA in situ) PMID:21267068
- Cacybp: (TS23, RNA in situ) PMID:21267068
- Cadm1 (cell adhesion molecule 1): (TS23, RNA in situ) PMID:21267068
- Cadps (Ca2+-dependent secretion activator): (TS23, RNA in situ) PMID:21267068
- Camk2b: (TS23, RNA in situ) PMID:21267068
- Carns1: (TS23, RNA in situ) PMID:21267068
- Cartpt: (TS23, RNA in situ) PMID:21267068
- Ccdc184: (TS23, RNA in situ) PMID:21267068
- Ccdc28b: (TS23, RNA in situ) PMID:21267068
- Ccdc92 (coiled-coil domain containing 92): (TS23, RNA in situ) PMID:21267068
- Ccnd1: (TS23, RNA in situ) PMID:21267068
- Ccser1: (TS23, RNA in situ) PMID:21267068
- Cd200: (TS23, RNA in situ) PMID:21267068
- Cd9: (TS23, RNA in situ) PMID:21267068
- Cdc7 (cell division cycle 7): (TS23, RNA in situ) PMID:21267068
- Cdh2: (TS20, immunohistochemistry) PMID:9240562; (TS23, RNA in situ) PMID:21267068
- Cdipt: (TS23, RNA in situ) PMID:21267068
- Celf3 (CUGBP, Elav-like family member 3): (TS23, RNA in situ) PMID:21267068
- Celsr3: (TS23, RNA in situ) PMID:21267068
- Cend1 (cell cycle exit and neuronal differentiation 1): (TS23, RNA in situ) PMID:21267068
- Cep120: (TS23, RNA in situ) PMID:21267068
- Cep83: (TS23, RNA in situ) PMID:21267068
- Cers4: (TS23, RNA in situ) PMID:21267068
- Cetn3: (TS23, RNA in situ) PMID:21267068
- Cflar: (TS23, RNA in situ) PMID:21267068
- Chga (chromogranin A): (TS23, RNA in situ) PMID:21267068
- Chgb: (TS23, RNA in situ) PMID:21267068
- Chmp2a: (TS23, RNA in situ) PMID:21267068
- Chrna3: (TS23, RNA in situ) PMID:21267068
- Chrna7: (TS23, RNA in situ) PMID:21267068
- Ciapin1: (TS23, RNA in situ) PMID:21267068
- Ckap5: (TS23, RNA in situ) PMID:21267068
- Clcn6 (chloride channel, voltage-sensitive 6): (TS23, RNA in situ) PMID:21267068
- Clpb: (TS23, RNA in situ) PMID:21267068
- Cmas: (TS23, RNA in situ) PMID:21267068
- Coa5: (TS23, RNA in situ) PMID:21267068
- Copb2: (TS23, RNA in situ) PMID:21267068
- Cplx1: (TS23, RNA in situ) PMID:21267068
- Cpt1c: (TS23, RNA in situ) PMID:21267068
- Creld1: (TS23, RNA in situ) PMID:21267068
- Cript: (TS23, RNA in situ) PMID:21267068
- Crmp1: (TS23, RNA in situ) PMID:21267068
- Csdc2 (cold shock domain containing C2, RNA binding): (TS23, RNA in situ) PMID:21267068
- Csmd2: (TS23, RNA in situ) PMID:21267068
- Csn1s2a: (TS23, RNA in situ) PMID:21267068
- Csnk1e: (TS23, RNA in situ) PMID:21267068
- Cstf3: (TS23, RNA in situ) PMID:21267068
- Ctif: (TS23, RNA in situ) PMID:21267068
- Ctnna2: (TS23, RNA in situ) PMID:21267068
- Cul2: (TS23, RNA in situ) PMID:21267068
- Cxcr4: (TS23, RNA in situ) PMID:21267068
- Cxxc4: (TS23, RNA in situ) PMID:21267068
- Cyb561: (TS23, RNA in situ) PMID:21267068
- Cyp51: (TS23, RNA in situ) PMID:21267068
- Dclk2: (TS23, RNA in situ) PMID:21267068
- Dcps: (TS23, RNA in situ) PMID:21267068
- Dctn5: (TS23, RNA in situ) PMID:21267068
- Dcun1d4: (TS23, RNA in situ) PMID:21267068
- Dcun1d5 (defective in cullin neddylation 1 domain containing 5): (TS23, RNA in situ) PMID:21267068
- Dcx: (TS23, RNA in situ) PMID:21267068
- Ddhd1 (DDHD domain containing 1): (TS23, RNA in situ) PMID:21267068
- Dhcr24: (TS23, RNA in situ) PMID:21267068
- Diablo: (TS23, RNA in situ) PMID:21267068
- Diras1 (DIRAS family, GTP-binding RAS-like 1): (TS23, RNA in situ) PMID:21267068
- Dis3l2: (TS23, RNA in situ) PMID:21267068
- Disp2: (TS23, RNA in situ) PMID:21267068
- Dkk1: (TS23, RNA in situ) PMID:21267068
- Dlg2: (TS23, RNA in situ) PMID:21267068
- Dlgap2: (TS23, RNA in situ) PMID:21267068
- Dlgap4: (TS23, RNA in situ) PMID:21267068
- Dmxl2 (Dmx-like 2): (TS23, RNA in situ) PMID:21267068
- Dnajb6: (TS23, RNA in situ) PMID:21267068
- Dnajc6: (TS23, RNA in situ) PMID:21267068
- Dner: (TS23, RNA in situ) PMID:21267068
- Doc2b (double C2, beta): (TS23, RNA in situ) PMID:21267068
- Dpysl3: (TS23, RNA in situ) PMID:21267068
- Dusp26 (dual specificity phosphatase 26): (TS23, RNA in situ) PMID:21267068
- E030030I06Rik: (TS23, RNA in situ) PMID:21267068
- Echdc1: (TS23, RNA in situ) PMID:21267068
- Elavl2: (TS23, RNA in situ) PMID:21267068
- Eloc: (TS23, RNA in situ) PMID:21267068
- Elovl2: (TS23, RNA in situ) PMID:21267068
- Emb: (TS23, RNA in situ) PMID:21267068
- Eml6: (TS23, RNA in situ) PMID:21267068
- Epb41l4a: (TS23, RNA in situ) PMID:21267068
- Erc2: (TS23, RNA in situ) PMID:21267068
- Esyt1: (TS23, RNA in situ) PMID:21267068
- Evi5: (TS23, RNA in situ) PMID:21267068
- Exd2: (TS23, RNA in situ) PMID:21267068
- Exoc4: (TS23, RNA in situ) PMID:21267068
- Faah: (TS23, RNA in situ) PMID:21267068
- Fabp7: (TS20, immunohistochemistry) PMID:11156606
- Fam180a (family with sequence similarity 180, member A): (TS23, RNA in situ) PMID:21267068
- Fam184b: (TS23, RNA in situ) PMID:21267068
- Fam216a: (TS23, RNA in situ) PMID:21267068
- Fasn: (TS23, RNA in situ) PMID:21267068
- Fastkd5: (TS23, RNA in situ) PMID:21267068
- Fbxl22 (F-box and leucine-rich repeat protein 22): (TS23, RNA in situ) PMID:21267068
- Fbxo21: (TS23, RNA in situ) PMID:21267068
- Fbxo25: (TS23, RNA in situ) PMID:21267068
- Fdft1: (TS23, RNA in situ) PMID:21267068
- Fdps (farnesyl diphosphate synthetase): (TS23, RNA in situ) PMID:21267068
- Ffar3: (TS27, RNA in situ) PMID:21518883
- Fgd4: (TS23, RNA in situ) PMID:21267068
- Fhod1: (TS23, RNA in situ) PMID:21267068
- Frmd5: (TS23, RNA in situ) PMID:21267068
- Frmpd2: (TS23, RNA in situ) PMID:21267068
- Fry: (TS23, RNA in situ) PMID:21267068
- Fsd1: (TS23, RNA in situ) PMID:21267068
- Fxyd6: (TS23, RNA in situ) PMID:21267068
- Gabarapl1: (TS23, RNA in situ) PMID:21267068
- Gabbr1: (TS23, RNA in situ) PMID:21267068
- Gabrg2: (TS23, RNA in situ) PMID:21267068
- Galnt6: (TS23, RNA in situ) PMID:21267068
- Gap43: (TS23, RNA in situ) PMID:21267068; (TS22, immunohistochemistry) PMID:12106019; 3 more
- Gata3: (TS23, RNA in situ) PMID:21267068
- Gcnt2: (TS23, RNA in situ) PMID:21267068
- Gda (guanine deaminase): (TS23, RNA in situ) PMID:21267068
- Gdap1l1 (ganglioside-induced differentiation-associated protein 1-like 1): (TS23, RNA in situ) PMID:21267068
- Gdap2: (TS23, RNA in situ) PMID:21267068
- Gde1: (TS23, RNA in situ) PMID:21267068
- Gdf6: (TS23, RNA in situ) PMID:21267068
- Gdi1: (TS23, RNA in situ) PMID:21267068
- Gdpd1: (TS23, RNA in situ) PMID:21267068
- Gdpd5: (TS23, RNA in situ) PMID:21267068
- Get3: (TS23, RNA in situ) PMID:21267068
- Gfra1: (TS20, RNA in situ) PMID:10482239
- Gfra2: (TS20, RNA in situ) PMID:10482239
- Gfra3: (TS20, RNA in situ) PMID:10482239
- Ggt7: (TS23, RNA in situ) PMID:21267068
- Gigyf1: (TS23, RNA in situ) PMID:21267068
- Gjd2: (TS23, RNA in situ) PMID:21267068
- Gm16434: (TS23, RNA in situ) PMID:21267068
- Gm3099: (TS23, RNA in situ) PMID:21267068
- Gm6676 (predicted gene 6676): (TS23, RNA in situ) PMID:21267068
- Gnao1: (TS23, RNA in situ) PMID:21267068
- Gnb3: (TS23, RNA in situ) PMID:21267068
- Gnb4: (TS23, RNA in situ) PMID:21267068
- Gng2: (TS23, RNA in situ) PMID:21267068
- Gng3: (TS23, RNA in situ) PMID:21267068
- Gnl2: (TS23, RNA in situ) PMID:21267068
- Gpc1: (TS23, RNA in situ) PMID:21267068
- Gpc2: (TS23, RNA in situ) PMID:21267068
- Gpr162: (TS23, RNA in situ) PMID:21267068
- Gpr173: (TS23, RNA in situ) PMID:21267068
- Gpsm1: (TS23, RNA in situ) PMID:21267068
- Gpsm2: (TS20, RNA in situ) PMID:12571286
- Gria4: (TS23, RNA in situ) PMID:21267068
- Gripap1 (GRIP1 associated protein 1): (TS23, RNA in situ) PMID:21267068
- Grk3: (TS23, RNA in situ) PMID:21267068
- Gsk3b: (TS23, RNA in situ) PMID:21267068
- Gtf2h5: (TS23, RNA in situ) PMID:21267068
- Gtf2ird1: (TS28, knock-in reporter) PMID:17239664
- Hand1: (TS23, RNA in situ) PMID:21267068
- Hand2: (TS23, RNA in situ) PMID:21267068
- Hap1 (huntingtin-associated protein 1): (TS23, RNA in situ) PMID:21267068
- Haus3: (TS23, RNA in situ) PMID:21267068
- Hdac10: (TS23, RNA in situ) PMID:21267068
- Hdac4: (TS23, RNA in situ) PMID:21267068
- Hectd4: (TS23, RNA in situ) PMID:21267068
- Herc1: (TS23, RNA in situ) PMID:21267068
- Herc2: (TS23, RNA in situ) PMID:21267068
- Hmg20a: (TS23, RNA in situ) PMID:21267068
- Hsbp1: (TS23, RNA in situ) PMID:21267068
- Hsp90aa1: (TS23, RNA in situ) PMID:21267068
- Hspa2: (TS23, RNA in situ) PMID:21267068
- Htr3b: (TS23, RNA in situ) PMID:21267068
- Iars1: (TS23, RNA in situ) PMID:21267068
- Idh1: (TS23, RNA in situ) PMID:21267068
- Idi1: (TS23, RNA in situ) PMID:21267068
- Ifi44l: (TS23, RNA in situ) PMID:21267068
- Ifrd1 (interferon-related developmental regulator 1): (TS23, RNA in situ) PMID:21267068
- Iglon5: (TS23, RNA in situ) PMID:21267068
- Igsf21: (TS23, RNA in situ) PMID:21267068
- Il17d: (TS23, RNA in situ) PMID:21267068
- Ilf2 (interleukin enhancer binding factor 2): (TS23, RNA in situ) PMID:21267068
- Ina: (TS23, RNA in situ) PMID:21267068
- Insig1: (TS23, RNA in situ) PMID:21267068
- Ints15: (TS23, RNA in situ) PMID:21267068
- Iqsec3: (TS23, RNA in situ) PMID:21267068
- Itpk1: (TS26, knock-in reporter) PMID:19482943
- Ivns1abp: (TS23, RNA in situ) PMID:21267068
- Jph4: (TS23, RNA in situ) PMID:21267068
- Kbtbd11 (kelch repeat and BTB (POZ) domain containing 11): (TS23, RNA in situ) PMID:21267068
- Kcnc4: (TS23, RNA in situ) PMID:21267068
- Kcnd2: (TS23, RNA in situ) PMID:21267068
- Kcnip1: (TS23, RNA in situ) PMID:21267068
- Kcnj14 (potassium inwardly-rectifying channel, subfamily J, member 14): (TS23, RNA in situ) PMID:21267068
- Kdm4b: (TS23, RNA in situ) PMID:21267068
- Kidins220: (TS23, RNA in situ) PMID:21267068
- Kif3c: (TS23, RNA in situ) PMID:21267068
- Kif5a: (TS23, RNA in situ) PMID:21267068
- Kif5c: (TS23, RNA in situ) PMID:21267068
- Klc1: (TS23, RNA in situ) PMID:21267068
- Klf7: (TS23, RNA in situ) PMID:21267068
- Klhdc2 (kelch domain containing 2): (TS23, RNA in situ) PMID:21267068
- Klhl24: (TS23, RNA in situ) PMID:21267068
- Klhl28: (TS23, RNA in situ) PMID:21267068
- Klhl7 (kelch-like 7): (TS23, RNA in situ) PMID:21267068
- Krt2: (TS23, RNA in situ) PMID:21267068
- L1cam: (TS23, RNA in situ) PMID:21267068
- Lancl2: (TS23, RNA in situ) PMID:21267068
- Lcor: (TS23, RNA in situ) PMID:21267068
- Ldlr: (TS23, RNA in situ) PMID:21267068
- Lime1: (TS23, RNA in situ) PMID:21267068
- Lin7a: (TS23, RNA in situ) PMID:21267068
- Lmod3: (TS23, RNA in situ) PMID:21267068
- Lnpk: (TS23, RNA in situ) PMID:21267068
- Lpin1: (TS23, RNA in situ) PMID:21267068
- Lrp11: (TS23, RNA in situ) PMID:21267068
- Lrp12: (TS23, RNA in situ) PMID:21267068
- Lrrn2: (TS23, RNA in situ) PMID:21267068
- Lrrn3: (TS23, RNA in situ) PMID:21267068
- Lss: (TS23, RNA in situ) PMID:21267068
- Lypd1: (TS20, RNA in situ) PMID:16236524
- Mad2l2: (TS23, RNA in situ) PMID:21267068
- Madd: (TS23, RNA in situ) PMID:21267068
- Mageh1: (TS23, RNA in situ) PMID:21267068
- Maoa: (TS23, RNA in situ) PMID:21267068
- Map2 (microtubule-associated protein 2): (TS23, RNA in situ) PMID:21267068
- Map4k4: (TS23, RNA in situ) PMID:21267068
- Mapk10 (mitogen-activated protein kinase 10): (TS23, RNA in situ) PMID:21267068
- Mapk11: (TS23, RNA in situ) PMID:21267068
- Mapk7: (TS23, RNA in situ) PMID:21267068
- Mapk8ip2: (TS23, RNA in situ) PMID:21267068
- Mapre2: (TS23, RNA in situ) PMID:21267068
- Mapt: (TS23, RNA in situ) PMID:21267068
- Mettl25 (methyltransferase like 25): (TS23, RNA in situ) PMID:21267068
- Mgst3: (TS23, RNA in situ) PMID:21267068
- Mir291a: (TS23, RNA in situ) PMID:21267068
- Mkrn3 (makorin, ring finger protein, 3): (TS23, RNA in situ) PMID:21267068
- Mllt11: (TS23, RNA in situ) PMID:21267068
- Mmd2: (TS23, RNA in situ) PMID:21267068
- Mmgt1: (TS23, RNA in situ) PMID:21267068
- Mmp15 (matrix metallopeptidase 15): (TS23, RNA in situ) PMID:21267068
- Mmp24: (TS23, RNA in situ) PMID:21267068
- Morn4: (TS23, RNA in situ) PMID:21267068
- Mpc1: (TS23, RNA in situ) PMID:21267068
- Mpp3 (membrane protein, palmitoylated 3 (MAGUK p55 subfamily member 3)): (TS23, RNA in situ) PMID:21267068
- Mprip: (TS23, RNA in situ) PMID:21267068
- Mrgpre: (TS23, RNA in situ) PMID:21267068
- Mrpl20: (TS23, RNA in situ) PMID:21267068
- Mrpl54: (TS23, RNA in situ) PMID:21267068
- Mrps27: (TS23, RNA in situ) PMID:21267068
- Mrps30: (TS23, RNA in situ) PMID:21267068
- Mtmr7: (TS23, RNA in situ) PMID:21267068
- Mup5: (TS23, RNA in situ) PMID:21267068
- Mxra7: (TS23, RNA in situ) PMID:21267068
- Mycbp2: (TS23, RNA in situ) PMID:21267068
- Myf6: (TS23, RNA in situ) PMID:21267068
- Myo5a: (TS23, RNA in situ) PMID:21267068
- Myot: (TS21, RNA in situ) PMID:11335118
- Myt1: (TS23, RNA in situ) PMID:21267068
- Nacad: (TS23, RNA in situ) PMID:21267068
- Nav1: (TS23, RNA in situ) PMID:21267068
- Ncald (neurocalcin delta): (TS23, RNA in situ) PMID:21267068
- Ncam1: (TS23, RNA in situ) PMID:21267068
- Nceh1 (neutral cholesterol ester hydrolase 1): (TS23, RNA in situ) PMID:21267068
- Nckap1: (TS23, RNA in situ) PMID:21267068
- Ndfip1: (TS23, RNA in situ) PMID:21267068
- Nicn1: (TS23, RNA in situ) PMID:21267068
- Nipal3: (TS23, RNA in situ) PMID:21267068
- Nipsnap1: (TS23, RNA in situ) PMID:21267068
- Nnat: (TS23, RNA in situ) PMID:21267068
- Nob1: (TS23, RNA in situ) PMID:21267068
- Noc3l: (TS23, RNA in situ) PMID:21267068
- Nop14: (TS23, RNA in situ) PMID:21267068
- Nova2: (TS23, RNA in situ) PMID:21267068
- Npc2: (TS23, RNA in situ) PMID:21267068
- Nrsn1: (TS23, RNA in situ) PMID:21267068
- Nrxn1: (TS23, RNA in situ) PMID:21267068; (TS23, RNA in situ) PMID:7722633
- Nrxn2: (TS23, RNA in situ) PMID:7722633
- Nrxn3: (TS23, RNA in situ) PMID:7722633
- Nsg1: (TS23, RNA in situ) PMID:21267068
- Nt5c3: (TS23, RNA in situ) PMID:21267068
- Ntrk1: (TS25, RNA in situ) PMID:8223273; (TS23, RNA in situ) PMID:21267068
- Ntrk2: (TS25, RNA in situ) PMID:8223273
- Nuak2: (TS23, RNA in situ) PMID:21267068
- Nudt11: (TS23, RNA in situ) PMID:21267068
- Olfm1 (olfactomedin 1): (TS23, RNA in situ) PMID:21267068
- Oprl1: (TS23, RNA in situ) PMID:21267068
- Os9: (TS23, RNA in situ) PMID:21267068
- Osbpl9: (TS23, RNA in situ) PMID:21267068
- Pafah1b1: (TS23, RNA in situ) PMID:21267068
- Parp6: (TS23, RNA in situ) PMID:21267068
- Patz1: (TS23, RNA in situ) PMID:21267068
- Pbk: (TS23, RNA in situ) PMID:21267068
- Pcbd1: (TS23, RNA in situ) PMID:21267068
- Pcbp3: (TS23, RNA in situ) PMID:21267068
- Pcdha7: (TS23, RNA in situ) PMID:21267068
- Pcdhb9: (TS23, RNA in situ) PMID:21267068
- Pcgf1: (TS23, RNA in situ) PMID:21267068
- Pclo: (TS23, RNA in situ) PMID:21267068
- Pcp4 (Purkinje cell protein 4): (TS23, RNA in situ) PMID:21267068
- Pcsk1n: (TS23, RNA in situ) PMID:21267068
- Pcx: (TS23, RNA in situ) PMID:21267068
- Pde9a: (TS23, RNA in situ) PMID:21267068
- Pdxp: (TS23, RNA in situ) PMID:21267068
- Pfkp: (TS23, RNA in situ) PMID:21267068
- Pfn2: (TS23, RNA in situ) PMID:21267068
- Pgap4: (TS23, RNA in situ) PMID:21267068
- Phf6: (TS23, RNA in situ) PMID:21267068
- Phox2a: (TS20, immunohistochemistry) PMID:12571286
- Pik3cd: (TS23, RNA in situ) PMID:21267068
- Pip5k1c: (TS23, RNA in situ) PMID:21267068
- Pirt: (TS23, RNA in situ) PMID:21267068
- Pithd1: (TS23, RNA in situ) PMID:21267068
- Pla2g5: (TS23, RNA in situ) PMID:21267068
- Plekha1: (TS23, RNA in situ) PMID:21267068
- Plekha5: (TS23, RNA in situ) PMID:21267068
- Plppr3: (TS23, RNA in situ) PMID:21267068
- Plxna4 (plexin A4): (TS23, RNA in situ) PMID:21267068
- Pnma2: (TS23, RNA in situ) PMID:21267068
- Poc5: (TS23, RNA in situ) PMID:21267068
- Polb: (TS23, RNA in situ) PMID:21267068
- Polr1d: (TS23, RNA in situ) PMID:21267068
- Polr3k: (TS23, RNA in situ) PMID:21267068
- Por: (TS23, RNA in situ) PMID:21267068
- Porcn: (TS23, RNA in situ) PMID:21267068
- Pou6f1: (TS23, RNA in situ) PMID:21267068
- Ppfia3: (TS23, RNA in situ) PMID:21267068
- Ppm1a: (TS23, RNA in situ) PMID:21267068
- Ppm1h (protein phosphatase 1H (PP2C domain containing)): (TS23, RNA in situ) PMID:21267068
- Ppm1l: (TS23, RNA in situ) PMID:21267068
- Ppme1: (TS23, RNA in situ) PMID:21267068
- Ppp1r17: (TS23, RNA in situ) PMID:21267068
- Ppp1r18: (TS23, RNA in situ) PMID:21267068
- Ppp2r5b: (TS23, RNA in situ) PMID:21267068
- Prepl: (TS23, RNA in situ) PMID:21267068
- Prkar1a: (TS23, RNA in situ) PMID:21267068
- Prkar1b: (TS23, RNA in situ) PMID:21267068
- Prnp: (TS21, RNA in situ) PMID:1353438; (TS23, RNA in situ) PMID:21267068
- Prph: (TS20, RNA in situ) PMID:16236524
- Prpsap2 (phosphoribosyl pyrophosphate synthetase-associated protein 2): (TS23, RNA in situ) PMID:21267068
- Prxl2a: (TS23, RNA in situ) PMID:21267068
- Psmd12: (TS23, RNA in situ) PMID:21267068
- Ptp4a1 (protein tyrosine phosphatase 4a1): (TS23, RNA in situ) PMID:21267068
- Ptprn: (TS23, RNA in situ) PMID:21267068
- Ptprs: (TS23, RNA in situ) PMID:21267068
- Pwwp3a: (TS23, RNA in situ) PMID:21267068
- Rab27a: (TS23, RNA in situ) PMID:21267068
- Rab2b: (TS23, RNA in situ) PMID:21267068
- Rab31: (TS23, RNA in situ) PMID:21267068
- Rab39b: (TS23, RNA in situ) PMID:21267068
- Rab6a (RAB6A, member RAS oncogene family): (TS23, RNA in situ) PMID:21267068
- Rab6b: (TS23, RNA in situ) PMID:21267068
- Rad51: (TS23, RNA in situ) PMID:21267068
- Rbfox1: (TS23, RNA in situ) PMID:21267068
- Reep1: (TS23, RNA in situ) PMID:21267068
- Reep2: (TS23, RNA in situ) PMID:21267068
- Reep5: (TS23, RNA in situ) PMID:21267068
- Relch (RAB11 binding and LisH domain, coiled-coil and HEAT repeat containing): (TS23, RNA in situ) PMID:21267068
- Rere: (TS23, RNA in situ) PMID:21267068
- Ret: (TS21, RNA in situ) PMID:12759189; (TS20, RNA in situ) PMID:10482239
- Retreg2: (TS23, RNA in situ) PMID:21267068
- Rgl2: (TS23, RNA in situ) PMID:21267068
- Rgs4: (TS23, RNA in situ) PMID:21267068
- Rhebl1: (TS23, RNA in situ) PMID:21267068
- Ric8a: (TS23, RNA in situ) PMID:21267068
- Riok3: (TS23, RNA in situ) PMID:21267068
- Rmp64: (TS23, RNA in situ) PMID:21267068
- Rps6ka2: (TS23, RNA in situ) PMID:21267068
- Rps6kl1: (TS23, RNA in situ) PMID:21267068
- Rtl8a: (TS23, RNA in situ) PMID:21267068
- Rtl8b: (TS23, RNA in situ) PMID:21267068
- Rtn3 (reticulon 3): (TS23, RNA in situ) PMID:21267068
- Rundc3a (RUN domain containing 3A): (TS23, RNA in situ) PMID:21267068
- Rusc1: (TS23, RNA in situ) PMID:21267068
- Samd10: (TS23, RNA in situ) PMID:21267068
- Sanbr: (TS23, RNA in situ) PMID:21267068
- Sarm1: (TS23, RNA in situ) PMID:21267068
- Satb1: (TS23, RNA in situ) PMID:21267068
- Sc5d: (TS23, RNA in situ) PMID:21267068
- Scg3: (TS23, RNA in situ) PMID:21267068
- Scg5 (secretogranin V): (TS23, RNA in situ) PMID:21267068
- Scn3b: (TS23, RNA in situ) PMID:21267068
- Scn8a: (TS23, RNA in situ) PMID:21267068
- Scoc: (TS23, RNA in situ) PMID:21267068
- Scrn1: (TS23, RNA in situ) PMID:21267068
- Sec11a (SEC11 homolog A, signal peptidase complex subunit): (TS23, RNA in situ) PMID:21267068
- Selenow: (TS23, RNA in situ) PMID:21267068
- Sema4g: (TS23, RNA in situ) PMID:21267068
- Senp5: (TS23, RNA in situ) PMID:21267068
- Septin3: (TS23, RNA in situ) PMID:21267068
- Serinc1: (TS23, RNA in situ) PMID:21267068
- Sez6l2: (TS23, RNA in situ) PMID:21267068
- Sgtb: (TS23, RNA in situ) PMID:21267068
- Shf: (TS23, RNA in situ) PMID:21267068
- Shtn1: (TS23, RNA in situ) PMID:21267068
- Slc10a4: (TS23, RNA in situ) PMID:21267068
- Slc18a1: (TS23, RNA in situ) PMID:21267068
- Slc20a1: (TS23, RNA in situ) PMID:21267068
- Slc22a4: (TS23, RNA in situ) PMID:21267068
- Slc25a1: (TS23, RNA in situ) PMID:21267068
- Slc25a14: (TS23, RNA in situ) PMID:21267068
- Slc25a30: (TS23, RNA in situ) PMID:21267068
- Slc2a12: (TS23, RNA in situ) PMID:21267068
- Slc31a1: (TS23, RNA in situ) PMID:21267068
- Slc36a1: (TS23, RNA in situ) PMID:21267068
- Slc38a1: (TS23, RNA in situ) PMID:21267068
- Slc39a3: (TS23, RNA in situ) PMID:21267068
- Slc43a2: (TS23, RNA in situ) PMID:21267068
- Slc4a8 (solute carrier family 4 (anion exchanger), member 8): (TS23, RNA in situ) PMID:21267068
- Slc6a2: (TS23, RNA in situ) PMID:21267068
- Slco3a1: (TS23, RNA in situ) PMID:21267068
- Slk: (TS22, immunohistochemistry) PMID:12480135
- Smad2: (TS23, RNA in situ) PMID:21267068
- Smarca4: (TS23, RNA in situ) PMID:21267068
- Smdt1: (TS23, RNA in situ) PMID:21267068
- Smpd3: (TS23, RNA in situ) PMID:21267068
- Sms: (TS23, RNA in situ) PMID:21267068
- Smyd2: (TS23, RNA in situ) PMID:21267068
- Snap25: (TS23, RNA in situ) PMID:21267068
- Snap91: (TS23, RNA in situ) PMID:21267068
- Snapc3 (small nuclear RNA activating complex, polypeptide 3): (TS23, RNA in situ) PMID:21267068
- Snhg11 (small nucleolar RNA host gene 11): (TS23, RNA in situ) PMID:21267068
- Snrpg: (TS23, RNA in situ) PMID:21267068
- Snrpn: (TS23, RNA in situ) PMID:21267068
- Snurf: (TS23, RNA in situ) PMID:21267068
- Sod2: (TS23, RNA in situ) PMID:21267068
- Sox4: (TS23, RNA in situ) PMID:21267068
- Spock1: (TS23, RNA in situ) PMID:21267068
- Spry4: (TS23, RNA in situ) PMID:21267068
- Sptan1: (TS23, RNA in situ) PMID:21267068
- Stc1: (TS23, RNA in situ) PMID:21267068
- Stk25: (TS23, RNA in situ) PMID:21267068
- Stmn1: (TS23, RNA in situ) PMID:21267068
- Stmn2: (TS23, RNA in situ) PMID:21267068
- Strap: (TS23, RNA in situ) PMID:21267068
- Stx2: (TS23, RNA in situ) PMID:21267068
- Stx7: (TS23, RNA in situ) PMID:21267068
- Supt5 (suppressor of Ty 5, DSIF elongation factor subunit): (TS23, RNA in situ) PMID:21267068
- Syn1: (TS23, RNA in situ) PMID:21267068
- Syngr3: (TS23, RNA in situ) PMID:21267068
- Syt1: (TS23, RNA in situ) PMID:21267068
- Syt17: (TS23, RNA in situ) PMID:21267068
- Syt5: (TS23, RNA in situ) PMID:21267068
- Sytl4: (TS23, RNA in situ) PMID:21267068
- Tas2r143: (TS23, RNA in situ) PMID:21267068
- Tbce: (TS23, RNA in situ) PMID:21267068
- Tbpl1: (TS23, RNA in situ) PMID:21267068
- Tcf25: (TS23, RNA in situ) PMID:21267068
- Tecr: (TS23, RNA in situ) PMID:21267068
- Tfap2b: (TS23, RNA in situ) PMID:21267068
- Tfip11: (TS23, RNA in situ) PMID:21267068
- Th (tyrosine hydroxylase): (TS20, immunohistochemistry) PMID:22689348; (TS20, immunohistochemistry) PMID:18570257; 2 more
- Them4: (TS23, RNA in situ) PMID:21267068
- Tle4: (TS23, RNA in situ) PMID:21267068
- Tln2: (TS23, RNA in situ) PMID:21267068
- Tlx2: (TS23, RNA in situ) PMID:21267068
- Tmem120a: (TS23, RNA in situ) PMID:21267068
- Tmem179 (transmembrane protein 179): (TS23, RNA in situ) PMID:21267068
- Tmem184c: (TS23, RNA in situ) PMID:21267068
- Tmem35a: (TS23, RNA in situ) PMID:21267068
- Tmem45b: (TS23, RNA in situ) PMID:21267068
- Tmem50b: (TS23, RNA in situ) PMID:21267068
- Tmem63b: (TS23, RNA in situ) PMID:21267068
- Tmx2: (TS23, RNA in situ) PMID:21267068
- Tnfrsf21: (TS23, RNA in situ) PMID:21267068
- Tox: (TS23, RNA in situ) PMID:21267068
- Tpgs2: (TS23, RNA in situ) PMID:21267068
- Tppp3: (TS23, RNA in situ) PMID:21267068
- Trappc14: (TS23, RNA in situ) PMID:21267068
- Trappc4: (TS23, RNA in situ) PMID:21267068
- Trim2: (TS23, RNA in situ) PMID:21267068
- Trp53bp1: (TS23, RNA in situ) PMID:21267068
- Tsbp1: (TS23, RNA in situ) PMID:21267068
- Tsg101: (TS23, RNA in situ) PMID:21267068
- Tspan13: (TS23, RNA in situ) PMID:21267068
- Tspan17 (tetraspanin 17): (TS23, RNA in situ) PMID:21267068
- Tspan7: (TS23, RNA in situ) PMID:21267068
- Tspyl4: (TS23, RNA in situ) PMID:21267068
- Ttl: (TS23, RNA in situ) PMID:21267068
- Ttyh1: (TS23, RNA in situ) PMID:21267068
- Tuba3b: (TS23, RNA in situ) PMID:21267068
- Tubb3: (TS23, RNA in situ) PMID:21267068; (TS22, immunohistochemistry) PMID:12480135
- Tubb4a: (TS23, RNA in situ) PMID:21267068
- Tubb6: (TS23, RNA in situ) PMID:21267068
- Tubg2: (TS23, RNA in situ) PMID:21267068
- Ube2d1: (TS23, RNA in situ) PMID:21267068
- Ube2e1: (TS23, RNA in situ) PMID:21267068
- Ube4a: (TS23, RNA in situ) PMID:21267068
- Uchl1: (TS23, RNA in situ) PMID:21267068
- Ufsp1: (TS23, RNA in situ) PMID:21267068
- Ugt1a10: (TS23, RNA in situ) PMID:21267068
- Unc5b: (TS23, RNA in situ) PMID:21267068
- Usp15: (TS23, RNA in situ) PMID:21267068
- Usp20: (TS23, RNA in situ) PMID:21267068
- Utp4: (TS23, RNA in situ) PMID:21267068
- Vat1l (vesicle amine transport protein 1 like): (TS23, RNA in situ) PMID:21267068
- Vezt: (TS23, RNA in situ) PMID:21267068
- Vps33a: (TS23, RNA in situ) PMID:21267068
- Vwa5b2: (TS23, RNA in situ) PMID:21267068
- Wasf3: (TS23, RNA in situ) PMID:21267068
- Washc5: (TS23, RNA in situ) PMID:21267068
- Wdfy3: (TS23, RNA in situ) PMID:21267068
- Wdr37: (TS23, RNA in situ) PMID:21267068
- Wnt5b: (TS23, RNA in situ) PMID:21267068
- Xkr6: (TS23, RNA in situ) PMID:21267068
- Ywhah: (TS23, RNA in situ) PMID:21267068
- Zc4h2: (TS23, RNA in situ) PMID:21267068
- Zcchc12 (zinc finger, CCHC domain containing 12): (TS23, RNA in situ) PMID:21267068
- Zcchc18: (TS23, RNA in situ) PMID:21267068
- Zfhx3: (TS23, RNA in situ) PMID:21267068
- Zfp2: (TS25, RNA in situ) PMID:3409867; (TS23, RNA in situ) PMID:21267068
- Zfp57: (TS23, RNA in situ) PMID:21267068
- Zfp663: (TS23, RNA in situ) PMID:21267068
- Zfp664: (TS23, RNA in situ) PMID:21267068
- Zfp7: (TS23, RNA in situ) PMID:21267068
- Zfp750: (TS23, RNA in situ) PMID:21267068
- Zfp763: (TS23, RNA in situ) PMID:21267068
- Zfp811: (TS23, RNA in situ) PMID:21267068
- Zfp954: (TS23, RNA in situ) PMID:21267068
- Zfyve27: (TS23, RNA in situ) PMID:21267068
- Zgpat: (TS23, RNA in situ) PMID:21267068
- Zmat4: (TS23, RNA in situ) PMID:21267068
- Zwint (ZW10 interactor): (TS23, RNA in situ) PMID:21267068

Further genes annotated to more specific terms (67):
Gnaz, Stk11, Npy, Hgf, Syp, Tnfrsf11a, Vim, Nrp2, Aimp1, Tnfsfm13, Plxnb1, Frs2, Amer3, Hrk, Chrnb2, Agrn, Wnt5a, Plxna1, Fgf1, Nsdhl, Adam11, Snca, Nr2c2, Plxnb2, Retreg1,
Lhfpl5, Tnfsf12, Slc17a5, Manf, Chrnb4, Tmeff1, Ngfr, Met, Dbh, Nefm, Gipc1, Plxnb3, Casp3, Casr, Plxna2, Nrp1, Ssh2, Tnfsf13, Pten, Plxna3, Plxnc1, Dcc, Ffar2, Txnl1, Creb1,
Tnfrsf17, Phox2b, Shc3, Isl1, Maged1, Rxrg, Esrra, Coro1a, Plxnd1, Ntrk3, Rbfox3, Shc2, Lgi4, Trp53inp2, Eif2b1, Amer1, Map3k12

Structure: cervical ganglion
Identifier: EMAPA:18438
Parent terms: is a paravertebral ganglion
Child terms with annotated genes: inferior cervical ganglion (11); middle cervical ganglion (1); superior cervical ganglion (88)
